# KLF5 (KLF transcription factor 5)

Organism: Homo sapiens
Source: ChEA3 tissue library, prostate
Content: genes co-expressed with the factor in samples of this tissue

Co-expressed genes (300):
FOXQ1, CD55, SMCO2, SGPP2, GALNT5, DHRS9, DUOXA1, HBEGF, SACK1B, VGLL1, PPP4R4, PRDM1, TACSTD2, CEACAM1, SLC20A2, CLDN1, NR1D1, ITGA2, TNFAIP3, DAPP1, DSC3, RP11-314N13.10, ADGRF4, MACC1, MET,
MYZAP, ETS2, EPHX3, SMAD3, GPX2, KRT23, KRT17P1, MPZL2, NCCRP1, ANXA1, ABI1, TNFRSF21, IFNGR2, SERPINB2, C3orf52, BMP2, CEACAM5, EDN1, CXCL17, GRHL1, MXD1, RNASE7, GAREM1, IL1RN, CEACAM6,
KLK10, GADD45A, SLK, LYPD3, B3GNT3, SERPINB1, PLAUR, IRAK2, SERPINB3, GSDMC, SOX7, NFE2L2, CD59, ITGB8, MAP3K8, IFNE, MAST4, IL13RA2, TMPRSS11D, TMPRSS4, MYO1B, ELF1, GPR87, CLCA4, CLCF1,
SERTAD2, NIPAL4, AKIRIN2, ZNF750, TTC9, SLC14A1, FLRT3, GRHL3, DUSP5, WFDC2, SDCBP2, ELK3, ADGRF1, CYP4F11, PMAIP1, KRT17P2, INPP1, ITGA6, LGALS3, PDLIM4, MALL, GPRC5A, PSTPIP2, PPTC7, SNAI2,
DENND2C, N4BP1, HAS2, RAD51AP2, TJP2, ZBTB7C, ZNF165, RPS2P44, MUC4, KPNA7, IL20, DUOX2, PKP2, ARHGAP21, TMPRSS11A, TIAM1, AKR1C1, GJB4, OTUD4, LRRC8A, SERPINB8, SOWAHC, FBXW10B, GNA15, NFKBIA,
OVOL1, TRIM29, KRTAP3-1, RAPGEFL1, LIMA1, LIPM, ADM, ZSWIM6, IER5, FA2H, BMAL2, DUSP7, MYO5B, PTPRH, IER3, PLCXD2, RHCG, GCLM, APOBEC3A, TMEM92, DTX4, AKR1C2, LAYN, GCSAM, ARL14,
GAPDHP49, RP11-385D13.1, NECTIN4, LURAP1L, HCAR3, GJB3, LYST, RAP2B, ELF4, NFKB1, DSP, FAM110C, MAPK6P3, FGD6, VSNL1, NRG1, RIPK4, EVX2, TGIF1, KRT4, AC069513.1, MMP28, AC013444.1, SQOR, SH3RF2,
CXCL8, KRT13, OXSR1, PIM1, DEFB1, HLA-G, PPL, RP11-640B6.1, CAB39, RPL7P25, FOXI2, TP63, KLF10, RIOK3, ARSJ, CD40, KCNK1, LYLDT1, CLINT1, SESTD1, TIPARP, PELI1, CD44, IFNGR1, BTG3,
RUNX2, NAV2, NTN4, HIVEP2, ATP2B4, ARHGEF28, ST6GALNAC2, FAS, GABRP, SNX9, SMURF1, TPM4, IL7, LY6D, NLRP7, FRMD6, DST, MTSS1, IL1R2, OR2A3P, EZR, TGFA, EGFR, CAMK1G, NCOA3,
GABRR2, ELF3, ANXA8, WARS1P1, ANKRD22, ZNF185, LCN2, PLAAT2, IFNA1, ETV6, B4GALNT3, TRAF3IP2, PGAP4, CYP24A1, RGCC, CDKN2B, PTGS2, CXCL16, BACH2, TGM5, TICAM1, APOL1, B3GNT8, TGM1, RP3-389A20.5,
SGMS2, PPP1R15A, PHLDA1, TANK, RP11-247I13.6, AHR, IL23A, PTPRK, ZSCAN12P1, STK17A, SPRED2, RND3, VPS4B, TM4SF1, UGT1A5, GRB7, LMO7, FERMT1, KLF4, TPBG, ETS1, B3GNT5, PPARD, IFFO2, PADI1,
RPL17P11, FHL2, DEDD2, HRH1, S100A2, IFNA20P, SPRY2, ARAP2, KRT17, TRIM31, CXCL1, DUOX1, IRF2, CLIC6, PITPNB, SDR42E1, ABLIM1, ARPC2, BMS1P13, RARG, SLC9C1, ANO6, MUC20, IRF6, KLF7
